Unresectable Melanoma
Homo sapiens, DisGeNET, all sources

UMLS: C4725093
Class: Neoplastic Process

Score below 0.1, mostly text-mined (7):
BRAF, CSF2, KIT, CTLA4, ETFA, MUC1, SGSM3
